Set: UTP4
Species: Saccharomyces cerevisiae
Database: YeastEnrichr library PPI Hubs BioGRID 2018
Set type: interaction partners of the named gene

Genes (85):
BFR2 BMS1 BRE5 BUD2 BUD21 BUD22 BUL2 CBF5 CDC10 CDC60 CKA2 CMS1 CSL4 DHH1 DIP2 ECM16 EMG1 ENP1 ENP2 ESF1 ESF2 FAF1 HMT1 IMP4 INO4
KRE33 KRI1 KRR1 LCP5 MPP10 MRD1 NAB2 NAN1 NEW1 NMD2 NOB1 NOC4 NOP14 NOP58 NOP6 NOP9 PNO1 POL5 PRP43 PUF2 PWP2 RAD1 RCL1 ROK1 RPC82
RRP12 RRP5 RRP7 RRP9 SAS10 SBP1 SCL1 SGD1 SNU13 SOF1 SSA1 SSB1 SSB2 SUP35 TOM1 UBP10 UBP3 UTP10 UTP11 UTP13 UTP14 UTP15 UTP18 UTP20 UTP21
UTP22 UTP23 UTP30 UTP4 UTP5 UTP6 UTP7 UTP8 UTP9 VAM6
